Kabuki syndrome
Homo sapiens, Enrichr library Rare Diseases GeneRIF ARCHS4 Predictions

Set type: genes associated with a disease
Resource: https://www.ncbi.nlm.nih.gov/gene/about-generif

Genes (200):
ACIN1, ADGRL2, AFDN, AFF4, AGO2, AHCTF1, ANKRD17, ARHGAP19, ARID1A, ARID1B, ATF7IP, ATM, BAZ1B, BAZ2A, BCL9, BIRC6, BLTP1, BOD1L1, BRPF3, CAPRIN1, CBL, CBX5, CCDC14, CCNT2, CDK12,
CDK5RAP2, CELSR3, CHD1, CHD2, CHD4, CHD6, CHD7, CKAP5, CLASP1, CNOT1, CREBBP, DCHS1, DDX17, DDX6, DHX9, DICER1, DIDO1, DYNC1H1, EIF4EBP2, EP300, EP400, FOXK1, FRYL, FUBP1, FUS,
FZD3, GATAD2B, GTF2I, HCFC1, HECTD4, HERC1, HERC2, HIP1, HNRNPA0, HNRNPA1, HNRNPA3, HNRNPD, HNRNPU, HP1BP3, HTT, HUWE1, ICE1, IGF2BP1, IGF2BP2, ILF3, IREB2, JMJD1C, KAT6A, KDM2A, KDM3B,
KDM5B, KHDRBS1, KIF1B, KMT2A, KMT2B, KMT2C, LMNB1, LRRN1, MACF1, MDC1, MDN1, MED13, MED13L, MIB1, MKI67, MSI2, MTCL2, MTOR, MYH10, NIN, NINL, NIPBL, NKTR, NONO, NR2C2,
NSD1, NSD2, NSD3, NUFIP2, NUP153, NUP205, OGA, PANK3, PBX2, PCGF3, PCM1, PHF21A, PHIP, PLCG1, PLEKHA8, POGZ, POLE, POLR2A, POM121, POU3F3, PRKDC, PRPF8, PRR12, PRR14L, PRRC2A,
PRRC2B, PRRC2C, PTPRS, PUM1, QKI, QSER1, RABGAP1, RANBP2, RBM25, RBM33, RCOR2, RERE, RFX7, RNF169, SALL2, SDK2, SETD1B, SETD2, SETD5, SF3B1, SFPQ, SKI, SLC35E2B, SMARCC1, SMARCC2,
SMARCD1, SMC1A, SMG1, SNRNP200, SON, SOX1, SP1, SPEN, SRCAP, SREBF2, SRRM2, STRN, SUGP2, SYNE2, SYNGAP1, TAF1, TAOK1, TCF20, TET1, TET3, TNRC6A, TOP2B, TOPBP1, TPR, TRIM24,
TRIP12, TRRAP, UBE4B, UBN2, UBR4, UBR5, UBXN7, USP24, USP7, UTRN, VANGL2, VPS13D, WASH5P, WDFY3, WDR26, WNK1, XPO1, YLPM1, ZBTB37, ZKSCAN8, ZMYM4, ZNF24, ZNF592, ZNF609, ZNF621
